Mental retardation X-linked short stature obesity
Homo sapiens, Enrichr library Rare Diseases AutoRIF ARCHS4 Predictions

Set type: genes associated with a disease
Resource: https://amp.pharm.mssm.edu/geneshot/

Genes (200):
AASDHPPT, ABI2, ACVR2B, ADNP, ANK2, APBB2, APC, ARMCX3, ATAT1, ATCAY, ATF7IP, ATXN10, BCL9, BEX1, BICD1, BMERB1, BTF3L4, CALM2, CAMSAP2, CAND1, CASK, CBX5, CD200, CDH2, CDK5R1,
CELF3, CEP170, CEP97, CHD7, CKAP5, CLASP2, CNTNAP2, CRMP1, CSRNP3, CTNNA2, CXADR, DCC, DCLK1, DCX, DNAJA1, DNER, DPYSL2, DPYSL3, DPYSL4, DPYSL5, DYNC1I2, EFR3B, EIF4G2, ELAVL2, ELAVL4,
ELOVL4, ENAH, ENO2, EXOC5, FAM171B, FAXC, FBXL2, FBXO21, FEZ1, FNBP1L, FXYD6, FZD3, GABRB3, GDAP1, GDAP1L1, GLI3, GNG2, GPRASP3, GRIA2, GSTA4, HACD3, HDAC2, HLTF, HNRNPR, HSBP1,
HSDL1, HSF2, IFT81, IL17RD, INA, INPP5F, ITSN1, JAKMIP2, JPT1, KATNAL1, KDM5B, KIAA0408, KIDINS220, KIF1B, KIF21A, KIF3A, KIF3C, KIF5C, KLC1, KLF7, KLHL7, LRCH2, MACROH2A2, MAGED1, MAGED2,
MAGED4B, MAP1B, MAP2, MAP6, MAPK10, MARCKSL1, MLLT11, MORF4L1, MORF4L2, MORN4, MPDZ, MSANTD3-TMEFF1, MYEF2, MYH10, MYT1L, NAV1, NCAM1, NGRN, NLGN3, NOVA1, NREP, NRXN1, NUDT11, PAK3, PAK5,
PCDHB2, PDS5B, PFN2, PGAP1, PGM2L1, PIK3R3, PJA1, PJA2, PNMA2, PNMA8A, POU3F3, PPFIA2, PTBP2, PTPRD, PTPRG, PYGO1, RASAL2, RBBP4, RBFOX2, RCN2, RO60, ROBO1, RP11-382A20.3, RSPRY1, RTN1,
RUFY3, RUNX1T1, SANBR, SCRN1, SEPTIN11, SEPTIN3, SGCB, SKIDA1, SMARCA1, SMARCAD1, SOX11, SPIN1, SRGAP3, SRP9, ST8SIA2, STMN1, STMN2, STOX2, TCAF1, TCF4, TET1, TNKS, TP53BP1, TTC3, TUB,
TUBA1A, TUBB, TUBB2A, TUBB2B, TUBB3, TUSC3, UBA6, UBE2E3, UCHL1, USP11, USP22, USP33, WASF1, WNK3, WSB1, XPR1, YWHAE, YWHAQ, ZFHX4, ZNF286A, ZNF462, ZNF532, ZNF555, ZNF618, ZNF714
